# dilated cardiomyopathy 1GG

Organism: Drosophila melanogaster
Source: Alliance of Genome Resources disease annotations
Evidence codes: IEA electronic annotation

A dilated cardiomyopathy that has material basis in mutation in the SDHA gene on chromosome 5p15.33.

Associated genes (2):
- SdhA (Succinate dehydrogenase, subunit A (flavoprotein)): implicated via orthology, IEA based on SDHA (Hsa)
- SdhAL (Succinate dehydrogenase, subunit A (flavoprotein)-like): implicated via orthology, IEA based on SDHA (Hsa)

Identifier: DOID:0110435
Synonyms: CMD1GG
Parent terms: is a monogenic disease; is a dilated cardiomyopathy
